# peripheral nervous system

Organism: Homo sapiens
Source: TISSUES (Jensen lab), knowledge channel; confidence from 1 to 5
Aspect: BrendaTissueOBO

The peripheral nervous system (PNS) connects the central nervous system (CNS) to sensory organs (such as the eye and ear), other organs of the body, muscles, blood vessels and glands.

Genes annotated directly: confidence 4, UniProtKB-RC (188):
61E3.4.4-001, ABCG2, ABLIM2, ACTN2, ADAMTSL2, ADRA2A, AHCYL1, ALKBH3, ALPL, AOC3, APOBEC2, ARHGAP36, ARHGEF16, ASPNAT, ATAD1, ATF7IP, BMPR1B, BRCA1, BTNL9, C11orf52, C1S, C7, CADPS, CBX7, CCDC125,
CCDC80, CCT7, CEP170B, CEP78, CERCAM, CERK, CHCHD2, CKMT1A, CKMT1B, CLTC, CLUH, COL18A1, CPSF4, CRTC2, CSTF3, CTNNA2, CYB561, DCAF12, DLG5, DLGAP4, DNALI1, DNM1, DNMT3A, DUSP10, DUSP15,
DVL1, ECEL1, EGFLAM, EGR1, EIF4G3, ERC2, ETFRF1, FAM107B, FAM133B, FAM180B, FBXL4, FBXO38, FHOD3, FKBP9, FXR2, GALNT1, GGT5, GNAZ, GPAT3, GPIHBP1, GRK2, GSTM5, HCFC1R1, HDAC7, HOXD8,
IFT54, IL4I1, INF2, KANSL1, KANSL3, KCNH5, KCNK12, KLK3, LGALS7, LGALS7B, LIMS2, LITAF, LMO4, LMOD1, LUC7L3, MAGEE1, MAP3K3, MAP6, MAU2, MCAM, MEMO1, MFAP1, MFAP4, MFSD6, MGAT4B,
MGAT5B, MMRN1, MPHOSPH8, MPPE1, MPZ, MUM1, MYO5C, NBAS, NISCH, NMUR1, NPIPB3, NR1D1, OLFM4, OLFML2B, PARP6, PEG10, PICALM, PLVAP, PRX, PSMC3, PTMA, RAB13, RAB5B, RAMP3, RGN,
RNPEPL1, RPL3, RPL3L, RTN1, RTTN, RUSC2, SBDS, SDAD1, SEC31A, SELENOP, SELENOW, SEPHS1, SETX, SFI1, SFRP5, SFXN1, SGPP1, SH3BGRL, SLC1A4, SLC25A4, SLC35D3, SLC45A3, SLN, SLTM, SMIM29,
SORBS3, SOX18, SOX9, SPARC, SPRY1, SREK1IP1, SUGP1, SYT1, TAB1, TADA2B, TBC1D10B, TEAD3, TEFM, THBS4, THSD1, TMEM150A, TMEM267, TMEM81, TMPRSS2, TNFRSF1B, TNPO2, TNRC6A, UBE2E3, UBQLN4, VGF,
VIT, WLS, YWHAZ, ZCCHC24, ZNF544, ZNF554, ZNF608, ZNF703, ZNF768, ZNF774, ZNF784, ZNF83, ZNF839

Identifier: BTO:0001028
Parent terms: part of nervous system
Child terms with annotated genes: peripheral nerve (4); sympathetic nervous system (1)
